Organism: Homo sapiens
Source: Rat Genome Database disease ontology annotations
Evidence codes: IAGP association of genotype and phenotype; ISO sequence orthology

Genes annotated directly (2):
- D2HGDH (D-2-hydroxyglutarate dehydrogenase): IAGP from ClinVar PMID:25741868
- IDH2 (isocitrate dehydrogenase (NADP(+)) 2): treatment, ISO PMID:27469509

Disease: D-2-hydroxyglutaric aciduria
An 2-hydroxyglutaric aciduria that involves developmental delay, seizures, weak muscle tone (hypotonia), and abnormalities in the largest part of the brain (the cerebrum), which controls many important functions such as muscle movement, speech, vision, thinking, emotion, and memory.
Identifier: DOID:0050575
Synonyms: D-2-alpha hydroxyglutaric aciduria; D2HGA
Parent terms: is a 2-hydroxyglutaric aciduria
Child terms with annotated genes: D-2-hydroxyglutaric aciduria 1 (1); D-2-hydroxyglutaric aciduria 2 (1)
